Structure: C1 vertebral cartilage condensation
Species: Mus musculus
Database: Alliance of Genome Resources curated wild-type expression
Identifier: EMAPA:19335
Parent terms: is a cervical vertebral cartilage condensation
Aspect: anatomical structure

Genes expressed here (9):
- Hoxd3 (homeobox D3): (TS20, RNA in situ) PMID:7710686
- Gata6 (GATA binding protein 6): (TS20, RNA in situ) PMID:18191120
- Scube2 (signal peptide, CUB domain, EGF-like 2): (TS20, RNA in situ) PMID:21822616
- Hoxb3 (homeobox B3): (TS19, RNA in situ) PMID:8625838
- Bmper (BMP-binding endothelial regulator): (TS20, immunohistochemistry) PMID:20807528
- Hoxb4 (homeobox B4): (TS20, RNA in situ) PMID:2576400
- Meox1 (mesenchyme homeobox 1): (TS19, RNA in situ) PMID:9389448
- Hoxd4 (homeobox D4): (TS20, RNA in situ) PMID:2576400
- Hoxa3 (homeobox A3): (TS20, RNA in situ) PMID:2576400; (TS20, RNA in situ) PMID:2904354
